# autosomal dominant nonsyndromic deafness 80

Organism: Homo sapiens
Source: Rat Genome Database disease ontology annotations
Evidence codes: IAGP association of genotype and phenotype

An autosomal dominant nonsyndromic deafness characterized by congenital deafness associated with absent or malformed cochleae and eighth cranial nerves that has material basis in heterozygous mutation in the GREB1L gene on chromosome 18q11.

Genes annotated directly (2):
- GREB1L (GREB1 like retinoic acid receptor coactivator): IAGP from OMIM; IAGP from ClinVar PMID:25741868
- MYO7A (myosin VIIA): IAGP from ClinVar PMID:24033266

Identifier: DOID:0070602
Synonyms: autosomal dominant deafness 80; DFNA80; HEARING LOSS, AUTOSOMAL DOMINANT 80
Parent terms: is a autosomal dominant nonsyndromic deafness
